Compounds and their targets, DrugCentral
Organism: Bacillus anthracis

aminobenzoic acid: Dihydropteroate synthase (folP; pKd 5.25; enzyme)
aminoquinuride: Lethal factor (lef; pKi 6.3; enzyme)
amiodarone: Lethal factor (lef; pIC50 5.46; enzyme)
bepridil: Lethal factor (lef; pIC50 5.32; enzyme)
captopril: Beta-lactamase II (bla2; pKi 4.75; enzyme)
framycetin: Lethal factor (lef; pKi 6.3; enzyme)
methotrexate: Dihydrofolate reductase (dfrA; pIC50 7.91; enzyme)
neomycin: Lethal factor (lef; pKi 6.3; enzyme)
obiltoxaximab: Protective antigen (pagA; antibody binding; mechanism of action; pKd 9.481; secreted)
raxibacumab: Protective antigen (pagA; antibody binding; mechanism of action; pKd 8.556; secreted)
trimethoprim: Dihydrofolate reductase (dfrA; pKi 4.62; enzyme)
